# reduced male fertility

Organism: Mus musculus
Source: Mouse Genome Informatics, Mammalian Phenotype annotations of single-gene genotypes

reduced physiological ability of a male organism to produce live offspring

Genes whose perturbation gives this phenotype (361):
- 1700010I14Rik: 1700010I14Rik<em1Osb>/1700010I14Rik<em1Osb> PMID:36598146
- 4930590J08Rik (RIKEN cDNA 4930590J08 gene): 4930590J08Rik<em1Qsh>/4930590J08Rik<em1Qsh> PMID:36331537
- Abca1: Abca1<tm1Jdm>/Abca1<tm1Jdm> PMID:15026428
- Ace: Ace<tm1Unc>/Ace<tm1Unc> PMID:7753170; Ace<tm1Keb>/Ace<tm1Keb> PMID:8642790; Ace<tm2Keb>/Ace<tm2Keb> PMID:9153279
- Acrbp (proacrosin binding protein): Acrbp<tm1Tba>/Acrbp<tm1Tba> PMID:27303034
- Actrt1: Actrt1<em1Xwei>/Y PMID:34422805
- Adam2: Adam2<tm1Dgm>/Adam2<tm1Dgm> PMID:9743500
- Adam24: Adam24<tm1Pmkf>/Adam24<tm1Pmkf> PMID:19670298
- Adam7: Adam7<tm1Tigm>/Adam7<tm1Tigm> PMID:26246218
- Adamtsl2: Adamtsl2<stb>/Adamtsl2<stb> PMID:5713631
- Adcy3: Adcy3<tm1Drs>/Adcy3<tm1Drs> PMID:15705663
- Adgrg1: Adgrg1<tm1Lex>/Adgrg1<+> PMID:20981830
- Adgrg2: Adgrg2<tm1Bend>/Y PMID:15367682
- Adra1b: Adra1b<tm1Cta>/Adra1b<tm1Cta> PMID:17951539
- Aff1: Aff1<Rob>/Aff1<+> PMID:12629167
- Agtpbp1: Agtpbp1<pcd-2J>/Agtpbp1<pcd-2J> PMID:11884758
- Aire: Aire<tm1Ptsn>/Aire<tm1Ptsn> PMID:19265170
- Akap4: Akap4<em1Bbw>/Y PMID:38050179
- Alkbh5: Alkbh5<tm1.1Klng>/Alkbh5<tm1.1Klng> PMID:23177736
- Amh: Amh<tm1Bhr>/Amh<tm1Bhr> PMID:7954809
- Amhr2: Amhr2<tm1Bhr>/Amhr2<tm1Bhr> PMID:8895659
- anem: anem/anem PMID:16972005
- Ank: Ank<ank>/Ank<ank> PMID:7276519
- Ano5: Ano5<tm1.2Naga>/Ano5<tm1.2Naga> PMID:26667038; Ano5<em1Huyi>/Ano5<em1Huyi> PMID:30712070
- Ap1g1: Ap1g1<fgt>/Ap1g1<fgt> PMID:27090238
- Apaf1: Apaf1<fog>/Apaf1<fog> PMID:9216040
- Apob: Apob<tm1Bres>/Apob<+> PMID:8855280
- Ar: Ar<tm4(AR)Dmr>/Y PMID:16400023; Ar<tm1Fcl>/Y PMID:17360365
- Arid5b: Arid5b<tm1Pjh>/Arid5b<tm1Pjh> PMID:11483573
- Arsa: Arsa<tm1Gie>/Arsa<tm1Gie> PMID:21965315
- Ash1l: Ash1l<Gt(AL0395)Wtsi>/Ash1l<Gt(AL0395)Wtsi> PMID:26333994
- Aspm: Aspm<Gt(AJ0069)Wtsi>/Aspm<Gt(AJ0069)Wtsi> PMID:20823249; Aspm<Gt(AA0137)Wtsi>/Aspm<Gt(AA0137)Wtsi> PMID:20823249
- Atat1 (alpha tubulin acetyltransferase 1): Atat1<tm1.2Phep>/Atat1<tm1.2Phep> PMID:23748901
- Atcay: Atcay<ji-hes>/Atcay<ji-hes>
- Atf4: Atf4<tm1Tow>/Atf4<tm1Tow> PMID:11806972; Atf4<tm1Aki>/Atf4<tm1Aki> PMID:14561648
- Atn1: Atn1<tm1Rexu>/Atn1<tm1Rexu> PMID:19681162
- Atp8b3: Atp8b3<tm1Gar>/Atp8b3<tm1Gar> PMID:14975727
- Bcl6: Bcl6<tm1Htno>/Bcl6<tm1Htno> PMID:11092811
- Bdnf: Bdnf<tm2(Ntf5)Jae>/Bdnf<tm2(Ntf5)Jae> PMID:10725924
- Best1: Best1<tm1Web>/Best1<tm1Web> PMID:25941382
- Bmp8a: Bmp8a<tm1Blh>/Bmp8a<tm1Blh> PMID:9463357
- Borcs7: Borcs7<Q87X>/Borcs7<Q87X> PMID:30067980
- Btrc (beta-transducin repeat containing protein): Btrc<tm1Paga>/Btrc<tm1Paga> PMID:12791266
- Bub1: Bub1<tm3.1Jvd>/Bub1<tm3.1Jvd> PMID:23209306
- Ca2: Car2<n>/Car2<n> PMID:11698654
- Cabs1: Cabs1<em1Ntu>/Cabs1<em1Ntu> PMID:33440775
- Cabyr: Cabyr<em1Osb>/Cabyr<em1Osb> PMID:27802166
- Cacna1a: Cacna1a<tg-rol>/Cacna1a<tg-rol> PMID:4799944
- Cacna2d2: Cacna2d2<du>/Cacna2d2<du>
- Catsperz: Catsperz<tm1(KOMP)Mbp>/Catsperz<tm1(KOMP)Mbp> PMID:28226241
- Ccdc87: Ccdc87<tm1(KOMP)Vlcg>/Ccdc87<tm1(KOMP)Vlcg> PMID:29733332
- Ccna1: Ccna1<tm1Coll>/Ccna1<+> PMID:15047941
- Ccne2: Ccne2<tm1Boa>/Ccne2<tm1Boa> PMID:12970191
- Cdc14a: Cdc14a<em1Jgao>/Cdc14a<em1Jgao> PMID:32679235
- Cdc14b: Cdc14b<tm1.2Pzg>/Cdc14b<tm1.2Pzg> PMID:21262768
- Cdk2 (cyclin dependent kinase 2): Cdk2<tm1.1Jro>/Cdk2<+> PMID:22331465
- Cdk4 (cyclin dependent kinase 4): Cdk4<tm1Kiyo>/Cdk4<tm1Kiyo> PMID:10490638; Cdk4<tm1Bbd>/Cdk4<tm1Bbd> PMID:10319860
- Celf1: Celf1<tm1Cba>/Celf1<tm1Cba> PMID:17130239
- Ces5a: Ces5a<em1Zuk>/Ces5a<em1Zuk> PMID:32814578
- Cfap97d1: Cfap97d1<em1Osb>/Cfap97d1<em1Osb> PMID:32785227; Cfap97d1<tm1a(KOMP)Wtsi>/Cfap97d1<tm1a(KOMP)Wtsi> PMID:32785227
- Cftr (CF transmembrane conductance regulator): Cftr<tm1Unc>/Cftr<+> PMID:17519339
- Chd7: Chd7<Ome>/Chd7<+> PMID:22539951
- Chdh: Chdh<tm1Zei>/Chdh<tm1Zei> PMID:20371614
- Chst10: Chst10<tm1Mifu>/Chst10<tm1Mifu> PMID:23269668
- Chtf18: Chtf18<tm1.1KhK>/Chtf18<tm1.1KhK> PMID:23133398
- cl: cl/cl
- Clcn3: Clcn3<tm1Lamb>/Clcn3<tm1Lamb> PMID:12470859
- Clip1: Clip1<tm1Gal>/Clip1<tm1Gal> PMID:16230537
- Cmtm4: Cmtm4<em1Wlh>/Cmtm4<em1Wlh> PMID:30867229
- Cnbd2: Cnbd2<tm1Dwac>/Cnbd2<tm1Dwac> PMID:24339785
- Cntnap1: Cntnap1<shm-5J>/Cntnap1<shm-5J>
- Cox6b2: Cox6b2<em1Osb>/Cox6b2<em1Osb> PMID:37423748
- Cpeb1: Cpeb1<tm1Rcht>/Cpeb1<tm1Rcht> PMID:11702780
- Crem: Crem<tm1Saco>/Crem<+> PMID:8600391
- Crisp2: Crisp2<tm1a(KOMP)Mbp>/Crisp2<tm1a(KOMP)Mbp> PMID:30759213
- Csf1 (colony stimulating factor 1 (macrophage)): Csf1<op>/Csf1<op> PMID:8828834
- Csf1r: Csf1r<tm1Ers>/Csf1r<tm1Ers> PMID:11756160
- Csl: Csl<tm1(KOMP)Vlcg>/Csl<tm1(KOMP)Vlcg> PMID:31857692
- Cst3: Cst3<tm1(CST3*L68Q)Cnw>/Cst3<+> PMID:24500719
- Ctnna2: Ctnna2<cdf>/Ctnna2<cdf> PMID:9060409
- Cux1: Cux1<tm2Ejn>/Cux1<tm2Ejn> PMID:11839809
- Cylc1: Cylc1<em1Chnsr>/Y PMID:38573307; Cylc1<em2Chnsr>/Y PMID:38573307
- Cyp17a1: Cyp17a1<tm1Vpap>/Cyp17a1<+> PMID:15890676
- Cyp19a1: Cyp19a1<tm1Toda>/Cyp19a1<tm1Toda> PMID:11241177; Cyp19a1<tm1Sih>/Cyp19a1<tm1Sih> PMID:9826549; Cyp19a1<tm1Esi>/Cyp19a1<tm1Esi> PMID:11545296; 1 more
- Dcaf8: Dcaf8<em1Rbren>/Dcaf8<em1Rbren> PMID:33730447
- Dcx: Dcx<tm1Caw>/Y PMID:12196578
- Ddhd1: Ddhd1<tm1Katn>/Ddhd1<tm1Katn> PMID:24599962; Ddhd1<tm1.1Katn>/Ddhd1<tm1.1Katn> PMID:24599962
- Ddr2: Ddr2<slie>/Ddr2<slie> PMID:18483174
- Dido1 (death inducer-obliterator 1): Dido1<tm1Cmar>/Dido1<tm1Cmar> PMID:16127461
- Dnah17: Dnah17<em2Qsh>/Dnah17<em2Qsh> PMID:31658987
- Dnaja1: Dnaja1<tm1Kate>/Dnaja1<tm1Kate> PMID:15660130
- E2f4: E2f4<tm1Lees>/E2f4<tm1Lees> PMID:10983976
- Efcab9: Efcab9<em1Chng>/Efcab9<em1Chng> PMID:31056283; Efcab9<em2Chng>/Efcab9<em2Chng> PMID:31056283
- Ehd4: Ehd4<tm1.1Haba>/Ehd4<tm1.1Haba> PMID:20213691
- Elovl2: Elovl2<tm1Jaco>/Elovl2<+> PMID:21106902
- Emc10: Emc10<Gt(OST181617)Lex>/Emc10<Gt(OST181617)Lex>
- Enkur: Enkur<tm1Hmf>/Enkur<tm1Hmf> PMID:29733335
- Epha4: Epha4<rb>/Epha4<rb>; Epha4<rb-2J>/Epha4<rb-2J>
- Ephb6: Ephb6/Trpv6<tm1.1Mfre>/Ephb6/Trpv6<tm1.1Mfre> PMID:21540454
- Eqtn: Eqtn<tm1Gar>/Eqtn<tm1Gar> PMID:24480441
- Esr1: Esr1<tm1Ksk>/Esr1<tm1Ksk> PMID:8248223
- Fam170a: Fam170a<em1Osb>/Fam170a<em1Osb> PMID:32588889
- Fam209: Fam209<em1Osb>/Fam209<em1Osb> PMID:34471926
- Fanca: Fanca<tm1Faw>/Fanca<tm1Faw> PMID:10915769
- Fance (Fanconi anemia, complementation group E): Fance<Tg(Tyr)2364E-2a2Ove>/Fance<Tg(Tyr)2364E-2a2Ove> PMID:27486799
- Fancg: Fancg<tm1Faw>/Fancg<tm1Faw> PMID:11823446; Fancg<tm1Ada>/Fancg<tm1Ada> PMID:11719385
- Fbxo38: Fbxo38<em1Crmk>/Fbxo38<em1Crmk> PMID:35769260
- Fer1l5: Fer1l5<tm1Osb>/Fer1l5<tm1Osb> PMID:36696506
- Fimp1: 4930451I11Rik<em1Osb>/4930451I11Rik<em1Osb> PMID:32295885; 4930451I11Rik<em1Nino>/4930451I11Rik<em1Nino> PMID:34982145
- Fk: Fk/Fk<+> PMID:5749972
- Fkbp4: Fkbp4<tm1Shou>/Fkbp4<tm1Shou> PMID:17142810
- Foxa3 (forkhead box A3): Foxa3<tm1Khk>/Foxa3<tm1Khk> PMID:17488644
- Foxn1: Foxn1<nu>/Foxn1<nu> PMID:5980117
- Frey1: Frey1<em1Osb>/Frey1<em1Osb> PMID:36787362
- Fshr: Fshr<tm1Saco>/Fshr<tm1Saco> PMID:10775161; Fshr<tm1Saco>/Fshr<+> PMID:9811848; Fshr<tm1Saco>/Fshr<tm1Saco> PMID:11466221
- Gabrg2: Gabrg2<tm1Geh>/Gabrg2<+> PMID:10218866
- Gamt (guanidinoacetate methyltransferase): Gamt<tm1Isb>/Gamt<tm1Isb> PMID:15028668
- Garin1a: Garin1a<em1Osb>/Garin1a<em1Osb> PMID:34714330
- Garin5a: Garin5a<em1Osb>/Garin5a<em1Osb> PMID:38935810
- Garin5b: Garin5b<em1Osb>/Garin5b<em1Osb> PMID:38935810
- Gba2: Gba2<tm1Rus>/Gba2<tm1Rus> PMID:17080196
- Gdf5: Gdf5<bp-4J>/Gdf5<bp-4J>
- Ghr: Ghr<tm1Jjk>/Ghr<tm1Jjk> PMID:10067829
- Ghrhr: Ghrhr<lit>/Ghrhr<lit> PMID:1270792
- Glrb: Glrb<spa>/Glrb<spa>; Glrb<spa>/Glrb<spa> PMID:10651857
- Gm773: Gm773<em1Smtb>/Y PMID:34326397
- Gmcl1: Gmcl1<tm1Nkn>/Gmcl1<tm1Nkn> PMID:12556490; Gmcl1<Gt(OST6847)Lex>/Gmcl1<Gt(OST6847)Lex> PMID:12556490
- Gpx4: Gpx4<tm4Marc>/Gpx4<+> PMID:25922076
- Gpx5: Gpx5<tm1115.2Arte>/Gpx5<tm1115.2Arte> PMID:19546506
- gri: gri/gri PMID:11130986
- Gria3: Gria3<tm1Zpj>/Y PMID:12848940
- Grid2: Grid2<ho-Jwg>/Grid2<ho-Jwg> PMID:1689261; Grid2<ho-8J>/Grid2<ho-8J>
- Grin1: Grin1<tm1Bhk>/Grin1<tm1Bhk> PMID:10481908
- Grm7: Grm7<tm1Nak>/Grm7<tm1Nak> PMID:32865662
- Gtf2i: Gtf2i<tm1Vcam>/Gtf2i<tm1Vcam> PMID:20403157
- Gykl1 (glycerol kinase-like 1): Gykl1<em#Juhu>/Gykl1<+> PMID:28852571
- H1f7: H1f7<tm1Idvd>/H1f7<tm1Idvd> PMID:15710904
- H3f3a: H3f3a<Gt(ROSABetageo)14E7Ev>/H3f3a<Gt(ROSABetageo)14E7Ev> PMID:10362650; H3f3a<tm1.2Mnn>/H3f3a<tm1.2Mnn> PMID:23315948
- Hadh: Hadh<em1Jgao>/Hadh<em1Jgao> PMID:36398584
- Herc4: Herc4<Gt(RRH224)Byg>/Herc4<Gt(RRH224)Byg> PMID:17967448
- Hip1: Hip1<tm3Tsr>/Hip1<tm3Tsr> PMID:14998932
- Hmgb2: Hmgb2<tm1Meb>/Hmgb2<tm1Meb> PMID:11262228
- Hook1: Hook1<azh>/Hook1<azh>
- Hoxa10: Hoxa10<tm1Rilm>/Hoxa10<tm1Rilm> PMID:7700356; Hoxa10<tm1Ipc>/Hoxa10<tm1Ipc> PMID:7667266
- Hoxa11: Hoxa11<tm1Mrc>/Hoxa11<tm1Mrc> PMID:12217321
- Hoxd13: Hoxd13<spdh>/Hoxd13<tm1Ddu> PMID:11543619
- Hsd17b3: Hsd17b3<tm1.2Mpo>/Hsd17b3<tm1.2Mpo> PMID:32190925
- Hsd17b4: Hsd17b4<tm1Baes>/Hsd17b4<tm1Baes> PMID:10748062
- Hspa4l: Hspa4l<tm1Imad>/Hspa4l<tm1Imad> PMID:16923965
- Ica1l (islet cell autoantigen 1-like): Ica1l<em1Jxia>/Ica1l<em1Jxia> PMID:26306493
- Iftap: Iftap<tm1b(KOMP)Wtsi>/Iftap<tm1b(KOMP)Wtsi> PMID:30521625
- Igf2r: Igf2r<tm2Arge>/Igf2r<+> PMID:8806828; Igf2r<tm1Arge>/Igf2r<+> PMID:8806828; Igf2r<tm2Arge>/Igf2r<tm2Arge> PMID:8806828; 2 more
- Igh: Igh<tm1(IGH)Vlcg>/Igh<tm1(IGH)Vlcg> PMID:24706858; Igh<tm2(IGH)Vlcg>/Igh<tm2(IGH)Vlcg> PMID:24706858; Igh<tm3.1(IGH)Vlcg>/Igh<tm3.1(IGH)Vlcg> PMID:24706858; 1 more
- inft6: inft6/inft6 PMID:12955145
- Inpp5b (inositol polyphosphate-5-phosphatase B): Inpp5b<tm1Nbm>/Inpp5b<tm1Nbm> PMID:11967219; Inpp5b<tm2.1Nbm>/Inpp5b<tm2.1Nbm> PMID:11784089
- Insl5: Insl5<tm1Imad>/Insl5<tm1Imad> PMID:22822165
- Insl6: Insl6<tm1Imad>/Insl6<tm1Imad> PMID:19520787
- Iqcf1: Iqcf1<em1Zdq>/Iqcf1<em1Zdq> PMID:25380116
- Irgc: Irgc<em1Osb>/Irgc<em1Osb> PMID:35618043
- Irs2: Irs2<tm1Mfw>/Irs2<tm1Mfw> PMID:11014193
- Izumo3: Izumo3<tm1Osb>/Izumo3<tm1Osb> PMID:34114279
- Kcnj6: Kcnj6<wv>/Kcnj6<wv>
- Kcnn2: Kcnn2<fri>/Kcnn2<fri> PMID:18604572
- Kctd13: Kctd13<em1Djla>/Kctd13<em1Djla> PMID:36196997
- Kif9: Kif9<em1Osb>/Kif9<em1Osb> PMID:32072696; Kif9<em2Osb>/Kif9<em2Osb> PMID:32072696
- Kit: Kit<W-1Bao>/Kit<+>; Kit<tm1Alf>/Kit<+> PMID:12406368; Kit<Wps>/Kit<Wps> PMID:20095975
- Kitl: Kitl<Sl-2Neu>/Kitl<Sl-2Neu> PMID:8875893; Kitl<tm3.1Pbes>/Kitl<tm3.1Pbes> PMID:19874813
- Kmt2c: Kmt2c<tm1.1Jwle>/Kmt2c<tm1.1Jwle> PMID:17021013
- Kpna4: Kpna4<tm1Maoka>/Kpna4<tm1Maoka> PMID:33058343
- Lancl1: Lancl1<tm1.1Pfw>/Lancl1<tm1.1Pfw> PMID:35469022
- Lcn9: Lcn9<em2Osb>/Lcn9<em2Osb> PMID:36428102
- Ldhc: Ldhc<tm1Erg>/Ldhc<tm1Erg> PMID:18367675
- Lep: Lep<ob>/Lep<ob> PMID:6393185
- Lepr: Lepr<m1Clo>/Lepr<m1Clo>
- Lhcgr: Lhcgr<tm1Hht>/Lhcgr<tm1Hht> PMID:15514086
- Lhfpl2: Lhfpl2<vgim>/Lhfpl2<vgim> PMID:26964900
- Lhx3: Lhx3<tm1.1Sjr>/Lhx3<tm1.1Sjr> PMID:21149718
- Lin28a: Lin28a<tm1Egm>/Lin28a<tm1Egm> PMID:23378032
- Lipe (lipase E, hormone sensitive type): Lipe<tm1Gam>/Lipe<+> PMID:11564684
- Lmna: Lmna<tm1.1Otin>/Lmna<tm1.1Otin> PMID:29703891
- Lrp8: Lrp8<tm4Her>/Lrp8<tm4Her> PMID:16481437
- Lrrc52: Lrrc52<tm1.1(KOMP)Vlcg>/Lrrc52<tm1.1(KOMP)Vlcg> PMID:25675513
- Lrriq1: Lrriq1<em1Ysato>/Lrriq1<em1Ysato> PMID:36129630
- Lum: Lum<tm1Wwk>/Lum<tm1Wwk> PMID:10644720
- Lztfl1: Lztfl1<tm1e(KOMP)Wtsi>/Lztfl1<tm1e(KOMP)Wtsi> PMID:34023333
- Mafb: Mafb<kr>/Mafb<kr>
- Magel2: Magel2<tm1Stw>/Magel2<tm1Stw> PMID:17893678
- Mecom: Mecom<tm1Aspe>/Mecom<tm1Aspe> PMID:24316420
- Mfge8: Mfge8<tm1Shur>/Mfge8<tm1Shur> PMID:12941270; Mfge8<Gt(KST227)Byg>/Mfge8<Gt(KST227)Byg> PMID:15834428; Mfge8<Gt(KST227)Byg>/Mfge8<Gt(KST227)Byg> PMID:16195353; 1 more
- Mfsd6l: Mfsd6l<em1Fzh>/Mfsd6l<em1Fzh> PMID:38909778
- Mir202: Mir202<em1Hncs>/Mir202<em1Hncs> PMID:35712867
- Mirc33: Mirc33<em1Smoc>/Mirc33<em1Smoc> PMID:34135859
- Misfa (mitochondrial sheath formation associated): Misfa<em1Kei>/Misfa<em1Kei> PMID:35228556; Misfa<em2Kei>/Misfa<em2Kei> PMID:35228556; Misfa<em5Kei>/Misfa<em5Kei> PMID:35228556
- Mmel1: Mmel1<tm1Ldg>/Mmel1<tm1Ldg> PMID:15121861
- Mpst: Mpst<tm1.1Nori>/Mpst<+> PMID:23759691
- Mrnip: Mrnip<em1Nju>/Mrnip<em1Nju> PMID:33689881
- Mtm1: Mtm1<tm1Itl>/Y PMID:22068590
- Mtmr14: Mtmr14<tm1Ckq>/Mtmr14<tm1Ckq> PMID:30412589
- Myo7a: Myo7a<sh1>/Myo7a<sh1>
- Nacc1: Nacc1<tm1.1Jlwa>/Nacc1<tm1.1Jlwa> PMID:23922682
- Ncoa2: Ncoa2<tm1.2Ipc>/Ncoa2<tm1.2Ipc> PMID:12138202
- Ncoa5: Ncoa5<tm1Hxia>/Ncoa5<+> PMID:31664153
- Ncoa6: Ncoa6<tm1Hhs>/Ncoa6<+> PMID:15143190
- Ndrg3: Ndrg3<em1Qshi>/Ndrg3<+> PMID:28290521
- Nf1 (neurofibromin 1): Nf1<Mhdadsk9>/Nf1<+> PMID:30571760
- Nfe2l2: Nfe2l2<tm1Ywk>/Nfe2l2<tm1Ywk> PMID:20692336
- Nkd1: Nkd1<tm1Tko>/Nkd1<tm1Tko> PMID:15546883
- Nkx2-2: Nkx2-2<tm2.1Suss>/Nkx2-2<tm2.1Suss> PMID:22056672
- Npr2: Npr2<pwe>/Npr2<pwe> PMID:23065701
- nr: nr/nr
- Nr1d1: Nr1d1<tm1.2Rev>/Nr1d1<tm1.2Rev> PMID:22460952
- Nr2c2: Nr2c2<tm1Chc>/Nr2c2<tm1Chc> PMID:15199144
- Nsmf: Nsmf<tm1a(KOMP)Wtsi>/Nsmf<tm1a(KOMP)Wtsi> PMID:25731822
- Nsun7: Nsun7<Ste5Jcs1>/Nsun7<Ste5Jcs1> PMID:17442852
- Nxf2: Nxf2<tm1.2Jw>/Y PMID:19345203
- Oca2 (oculocutaneous albinism II): Oca2<p-bs>/Oca2<p-bs>
- Odf2: Odf2<Gt(XL169)Byg>/Odf2<+> PMID:20550699
- Odf4: Odf4<em1Ktos>/Odf4<em1Ktos> PMID:36804949
- Oprm1: Oprm1<tm1Lyu>/Oprm1<tm1Lyu> PMID:9126934
- Or4m1: Or4m1<em1Tshu>/Or4m1<em1Tshu> PMID:31798959
- Otx2: Otx2<tm1Pas>/Otx2<+> PMID:23811236
- Ovol1: Ovol1<tm1Efu>/Ovol1<tm1Efu> PMID:9808631
- Parp11 (poly (ADP-ribose) polymerase family, member 11): Parp11<tm1(KOMP)Vlcg>/Parp11<tm1(KOMP)Vlcg> PMID:25673562
- Pate4: Pate4<tm1Osb>/Pate4<tm1Osb> PMID:30452524
- Pcsk4 (proprotein convertase subtilisin/kexin type 4): Pcsk4<tm1Mbi>/Pcsk4<tm1Mbi> PMID:9192653; Pcsk4<tm1Mbi>/Pcsk4<tm1Mbi> PMID:16371590
- Pcyt1b: Pcyt1b<tm1Mkar>/Y PMID:15143167
- Pfn3: Pfn3<em1Hsc>/Pfn3<em1Hsc> PMID:34869336; Pfn3<em2Hsc>/Pfn3<em2Hsc> PMID:34869336; Pfn3<em3Hsc>/Pfn3<em3Hsc> PMID:34869336
- Pgk2: Pgk2<tm1Dao>/Pgk2<tm1Dao> PMID:19759366
- Phf13: Phf13<Gt(XB691)Byg>/Phf13<Gt(XB691)Byg> PMID:21852425
- Pik3cb: Pik3cb<tm1.1Ehi>/Pik3cb<tm1.1Ehi> PMID:20053680
- Pin1: Pin1<tm1Tuc>/Pin1<tm1Tuc> PMID:12810604
- Pip5k1a: Pip5k1a<tm1.1Tba>/Pip5k1a<tm1.1Tba> PMID:22321832
- Pip5k1b: Pip5k1b<tm1Tssk>/Pip5k1b<tm1Tssk> PMID:22321832
- Piwil4: Piwil4<tm1Ghan>/Piwil4<tm1Ghan> PMID:17395546
- Pla2g3: Pla2g3<tm1Murm>/Pla2g3<tm1Murm> PMID:20424323; Pla2g3<tm1Murm>/Pla2g3<+> PMID:20424323
- Pla2g6: Pla2g6<tm1Turk>/Pla2g6<tm1Turk> PMID:15252026; Pla2g6<tm1Tsu>/Pla2g6<tm1Tsu> PMID:18305254
- Plag1: Plag1<tm1Wjmv>/Plag1<tm1Wjmv> PMID:15606491
- Plcb1: Plcb1<Tg(LGB)56Mbal>/Plcb1<Tg(LGB)56Mbal> PMID:15474310
- Plcz1: Plcz1<em1Jparr>/Plcz1<em1Jparr> PMID:28694258; Plcz1<em2Jparr>/Plcz1<em2Jparr> PMID:28694258
- Pltp: Pltp<tm1Jia>/Pltp<tm1Jia> PMID:16467369
- Pmp22: Pmp22<Tr>/Pmp22<+> PMID:24539699; Pmp22<Tr-2J>/Pmp22<+>
- Polg (polymerase (DNA directed), gamma): Polg<tm1.1Lrsn>/Polg<tm1.1Lrsn> PMID:15164064
- Pot1b: Pot1b<tm1.1Schg>/Pot1b<tm1.1Schg> PMID:18936156
- Pou5f2: Pou5f2<tm1Rsd>/Pou5f2<tm1Rsd> PMID:9207130
- Ppp1r13l: Ppp1r13l<wa3-J>/Ppp1r13l<wa3-J>
- Prkar1a: Prkar1a<tm1Gsm>/Prkar1a<+> PMID:15371594
- Prkg1: Prkg1<tm1Hfm>/Prkg1<tm1Hfm> PMID:10688876
- Prlr: Prlr<tm1Cnp>/Prlr<tm1Cnp> PMID:9009200; Prlr<tm1Cnp>/Prlr<tm1Cnp> PMID:12810576
- Prss50 (serine protease 50): Prss50<em1Cajj>/Prss50<em1Cajj> PMID:33913480
- Prss54: Prss54<tm1Zgwg>/Prss54<tm1Zgwg> PMID:35863763
- Prss55: Prss55<em1Osb>/Prss55<em1Osb> PMID:32301961; Prss55<em1Huizh>/Prss55<em1Huizh> PMID:33417308
- Psip1: Psip1<Gt(betageo)1Hgs>/Psip1<Gt(betageo)1Hgs> PMID:16980622
- Psme4: Psme4<tm1Slek>/Psme4<tm1Slek> PMID:16581775; Psme4<tm1Tchi>/Psme4<tm1Tchi> PMID:23706739
- Ptp4a2: Ptp4a2<Gt(AQ0673)Wtsi>/Ptp4a2<Gt(AQ0673)Wtsi> PMID:24371141
- Pum1: Pum1<tm1.2Hfl>/Pum1<tm1.2Hfl> PMID:22342750
- Qki: Qki<qk-v>/Qki<qk-v> PMID:14169723
- Rad18: Rad18<tm1Stat>/Rad18<tm1Stat> PMID:19068231
- Rad21: Rad21<tm1.1Kktk>/Rad21<tm1.1Kktk> PMID:20971813
- Rapgef6: Rapgef6<tm1.1Tkat>/Rapgef6<tm1.1Tkat> PMID:24491570
- Rarg: Rarg<tm1Blt>/Rarg<tm1Blt> PMID:7631783
- repro19: repro19/repro19
- Rfwd3 (ring finger and WD repeat domain 3): Rfwd3<tm1.1Dtch>/Rfwd3<tm1.1Dtch> PMID:28691929
- Rhcg: Rhcg<tm1Ibmm>/Rhcg<tm1Ibmm> PMID:19020613
- Rln1: Rln1<tm1Wint>/Rln1<tm1Wint> PMID:12861045
- Rnf133: Rnf133<em1Zuk>/Rnf133<em1Zuk> PMID:35831855
- Rnf138 (ring finger protein 138): Rnf138<tm1.1Lwan>/Rnf138<tm1.1Lwan> PMID:28518149
- Rnf168: Rnf168<Gt(156B6)Cmhd>/Rnf168<Gt(156B6)Cmhd> PMID:21552324; Rnf168<Gt(405F11)Cmhd>/Rnf168<Gt(405F11)Cmhd> PMID:21552324
- Rnf8: Rnf8<Gt(AS0574)Wtsi>/Rnf8<Gt(AS0574)Wtsi> PMID:20385750
- Ropn1: Ropn1<Gt(OST21705)Lex>/Ropn1<Gt(OST21705)Lex> PMID:22021175
- Ror2 (receptor tyrosine kinase-like orphan receptor 2): Ror2<tm1Anec>/Ror2<tm1Anec> PMID:18353862
- Rpl39l: Rpl39l<em1Hqi>/Rpl39l<em1Hqi> PMID:34825148
- Rps21: Rps21<em1Utr>/Rps21<+> PMID:33949947
- Rxfp1: Rxfp1<tm1Jgo>/Rxfp1<tm1Jgo> PMID:14701741
- sb: sb/sb
- Scai: Scai<tm1b(EUCOMM)Hmgu>/Scai<tm1b(EUCOMM)Hmgu> PMID:27820601
- Scara5: Scara5<tm1Ktry>/Scara5<tm1Ktry> PMID:23499552
- seb: seb/seb PMID:2961926
- Sec23ip: Sec23ip<tm1.1Katn>/Sec23ip<tm1.1Katn> PMID:21640725
- Selenop: Selenop<tm1Rfb>/Selenop<tm1Rfb> PMID:12574155; Selenop<tm2Rfb>/Selenop<tm2Rfb> PMID:17311913
- Semg1: Semg1<tm1Kemi>/Semg1<tm1Kemi> PMID:24591616; Semg1<tm2Kemi>/Semg1<tm2Kemi> PMID:24591616
- Serpine2: Serpine2<tm1Dmn>/Serpine2<tm1Dmn> PMID:11248026
- Sgms1: Sgms1<Gt(E201D11)Wrst>/Sgms1<Gt(E201D11)Wrst> PMID:27788151
- Sh2b1: Sh2b1<tm1Ayos>/Sh2b1<tm1Ayos> PMID:11940664
- Sharpin: Sharpin<cpdm>/Sharpin<cpdm> PMID:8774148
- Shcbp1l (Shc SH2-domain binding protein 1-like): Shcbp1l<tm1a(KOMP)Wtsi>/Shcbp1l<tm1a(KOMP)Wtsi> PMID:24557841
- Sirt1: Sirt1<tm3.1Mcby>/Sirt1<tm3.1Mcby> PMID:28273169
- Six6: Six6<tm1Rsd>/Six6<tm1Rsd> PMID:21228153
- Slc22a14: Slc22a14<em1Fjw>/Slc22a14<em1Fjw> PMID:27811987
- Slc25a28: Slc25a28<tm1.2Dwrd>/Slc25a28<tm1.2Dwrd> PMID:32518166
- Slc35c1 (solute carrier family 35, member C1): Slc35c1<tm1Cknr>/Slc35c1<tm1Cknr> PMID:17276979
- Slirp: Slirp<tm1.2Pjle>/Slirp<tm1.2Pjle> PMID:23976951
- Slx4: Slx4<tm1a(EUCOMM)Wtsi>/Slx4<tm1a(EUCOMM)Wtsi> PMID:21240276
- Smarcad1: Smarcad1<tm1Gos>/Smarcad1<tm1Gos> PMID:10415348
- smas: smas/smas
- Sms: Sms<tm1a(EUCOMM)Wtsi>/Y PMID:24652767
- Snai2: Snai2<tm2Grid>/Snai2<tm2Grid> PMID:12149208
- Sox2: Sox2<tm1Rlb>/Sox2<+> PMID:12514105
- Sox8: Sox8<tm1Mkob>/Sox8<tm1Mkob> PMID:18342849
- Spaca4 (sperm acrosome associated 4): Spaca4<em1Pauli>/Spaca4<em2Pauli> PMID:34556579
- Spag9: Spag9<tm1Ysok>/Spag9<tm1Ysok> PMID:18574703
- Spata2: Spata2<em1Jliu>/Spata2<em1Jliu> PMID:29025062
- Spata33: Spata33<em1Osb>/Spata33<em1Osb> PMID:34446558
- Spata46: Spata46<tm1Itl>/Spata46<tm1Itl> PMID:27488028
- Spatc1l: Spatc1l<em1Choc>/Spatc1l<+> PMID:30026308
- Spink2: Spink2<Gt(327A6)Cmhd>/Spink2<Gt(327A6)Cmhd> PMID:21705336
- st: st/st PMID:16577598
- stm: stm/stm PMID:641946
- Strbp: Strbp<Gt(pGT1.8geo)8Pgr>/Strbp<Gt(pGT1.8geo)8Pgr> PMID:11336498
- Sulf2: Sulf2<Gt(XST155)Byg>/Sulf2<Gt(XST155)Byg> PMID:17116694
- Sypl1: Sypl1<tm1b(KOMP)Wtsi>/Sypl1<tm1b(KOMP)Wtsi> PMID:37607933
- T: T<31H>/T<+> PMID:10835400; T<33H>/T<+> PMID:10835400; T<36H>/T<+> PMID:10835400
- t: t<w82>/t<w2> PMID:15722415
- Tabl: Tabl/Y
- Taf7l: Taf7l<tm1.1Jw>/Y PMID:17242199
- Taldo1: Taldo1<tm1Perl>/Taldo1<+> PMID:17003133
- Tbx3: Tbx3<tm1.1Moon>/Tbx3<+> PMID:22203979
- Tcfl5: Tcfl5<tm1.1Frem>/Tcfl5<+> PMID:35768632
- Tekt4: Tekt4<tm1Zuk>/Tekt4<tm1Zuk> PMID:17244819
- Tent5a: Tent5a<em1Adki>/Tent5a<em1Adki> PMID:38909026
- Teshl: Teshl<em1Choc>/Teshl<em1Choc> PMID:34108217
- Tex19.1: Tex19.1<tm1Hjc>/Tex19.1<tm1Hjc> PMID:18802469; Tex19.1<tm1.2Ics>/Tex19.1<tm1.2Ics> PMID:23674551
- Tex44: Tex44<em1Sbbx>/Tex44<em1Sbbx> PMID:38750428
- Thra: Thra<tm1Syc>/Thra<+> PMID:11734632
- Tmem95: Tmem95<em1Nino>/Tmem95<em1Nino> PMID:34982145
- Tnp1: Tnp1<tm1Mlm>/Tnp1<tm1Mlm> PMID:10781074
- Tppp2: Tppp2<em1Nju>/Tppp2<em1Nju> PMID:30680919
- Trpv6: Ephb6/Trpv6<tm1.1Mfre>/Ephb6/Trpv6<tm1.1Mfre> PMID:21540454
- Tshr: Tshr<hyt-3J>/Tshr<hyt-3J>
- Tsnaxip1: Tsnaxip1<em1Osb>/Tsnaxip1<em1Osb> PMID:36598146
- Tspyl5: Tspyl5<em1Yuya>/Tspyl5<em1Yuya> PMID:38185096
- Tssk4: Tssk4<tm1.1Lgyu>/Tssk4<tm1.1Lgyu> PMID:25361759
- Ttc29: Ttc29<em1Fzh>/Ttc29<em1Fzh> PMID:31735294
- Ttc6 (tetratricopeptide repeat domain 6): Ttc6<em1Cya>/Ttc6<em1Cya> PMID:37626901
- Ttll5: Ttll5<tm1.1N>/Ttll5<tm1.1N> PMID:23558686
- Txnrd3: Txnrd3<tm1Vgla>/Txnrd3<tm1Vgla> PMID:35753352
- Tyrp1: Tyrp1<b>/Tyrp1<b-3CHLe>
- Ube2w: Ube2w<tm1d(EUCOMM)Wtsi>/Ube2w<tm1d(EUCOMM)Wtsi> PMID:26601958
- Ube3a (ubiquitin protein ligase E3A): Ube3a<tm1Alb>/Ube3a<tm1Alb> PMID:11756548
- Upk1a: Upk1a<em2Mgef>/Upk1a<em2Mgef> PMID:36042152
- Usf2: Usf2<tm1Msw>/Usf2<tm1Msw> PMID:9520440
- Usp19: Usp19<Gt(XG128)Byg>/Usp19<Gt(XG128)Byg> PMID:26048142
- Usp2: Usp2<tm1.1Ssw>/Usp2<tm1.1Ssw> PMID:21543767
- Usp26: Usp26<tm1Smoc>/Y PMID:30561524
- Vasn: Vasn<tm1Zgl>/Vasn<tm1Zgl> PMID:21658601
- Vdr: Vdr<tm1Ska>/Vdr<tm1Ska> PMID:11385068
- Vgf: Vgf<tm1Srjs>/Vgf<tm1Srjs> PMID:10433265
- Vipr2: Vipr2<tm1Hmh>/Vipr2<tm1Hmh> PMID:12239111
- Vm: Vm/Vm<+>
- Wdr11: Wdr11<Gt(Ayu21-KBW205)Imeg>/Wdr11<Gt(Ayu21-KBW205)Imeg> PMID:29263200
- Wdr48: Wdr48<Gt(CSD197)Byg>/Wdr48<+> PMID:24001775
- Wfs1: Wfs1<tm1Koks>/Wfs1<tm1Koks> PMID:19664290
- Wipf3: Wipf3<tm1Tta>/Wipf3<tm1Tta> PMID:17573773
- Wwox: Wwox<Gt(XG218)Byg>/Wwox<Gt(XG218)Byg> PMID:17823927
- Xpa: Xpa<tm1Tnka>/Xpa<tm1Tnka> PMID:18790090
- Ythdf2: Ythdf2<em2Jhha>/Ythdf2<em2Jhha> PMID:32943573
- Zbtb16: Zbtb16<pnky>/Zbtb16<pnky>
- Zeb1: Zeb1<Tw>/Zeb1<+> PMID:10669096
- Zfp105: Zfp105<Gt(TEA059)Byg>/Zfp105<Gt(TEA059)Byg> PMID:20186958
- Zfp318: Zfp318<m1Anu>/Zfp318<m1Anu>
- Zmym3: Zmym3<em1Hncs>/Zmym3<em1Hncs> PMID:28661483
- Zpbp2 (zona pellucida binding protein 2): Zpbp2<tm1Zuk>/Zpbp2<tm1Zuk> PMID:17664285

Identifier: MP:0001922
Synonyms: male subfertility
Parent terms: is a reduced fertility; is a abnormal male reproductive system physiology
